Organism: Homo sapiens
Source: GTRD 20.06 (part 1 of 2)
Method: at least one ChIP-seq meta-cluster of the factor in the promoter, -1000 to +100 bp from the transcription start site

Bound genes (6479):
A2M-AS1 AAAS AACS AAGAB AAK1 AAMP AASDH AATF ABAT ABCA15P ABCA4 ABCB10 ABCB6 ABCB7 ABCB8 ABCC1 ABCC12 ABCC3 ABCC5 ABCC9 ABCF2 ABCG2 ABHD11 ABHD12 ABHD13
ABHD14A ABHD14A-ACY1 ABHD14B ABHD16B ABHD3 ABHD8 ABI2 ABLIM2 ABR ABRAXAS2 ABTB2 AC002310.2 AC002470.1 AC002551.1 AC003685.1 AC003982.1 AC004241.4 AC004771.3 AC004771.4 AC004803.1 AC004825.2 AC005225.2 AC005387.2 AC005523.1 AC005696.1
AC005785.1 AC005786.2 AC005837.4 AC005920.1 AC006026.3 AC006238.1 AC006449.2 AC006449.6 AC006483.2 AC007375.3 AC007405.3 AC007563.2 AC007663.3 AC007950.2 AC008403.3 AC008686.1 AC008764.6 AC009097.4 AC009118.2 AC009126.1 AC009133.4 AC009163.7 AC009229.3 AC009309.1 AC009403.2
AC009487.1 AC009487.3 AC009654.1 AC009812.1 AC009951.5 AC010198.1 AC010319.3 AC010735.2 AC010761.2 AC010768.4 AC010976.1 AC011445.2 AC011473.3 AC011731.1 AC012081.1 AC012306.2 AC012322.1 AC012368.1 AC012485.1 AC012508.1 AC013394.1 AC013436.1 AC015712.1 AC015726.2 AC015795.1
AC015813.1 AC015849.2 AC016027.1 AC016257.1 AC016405.2 AC018653.1 AC018730.1 AC018761.2 AC020765.2 AC020910.5 AC020978.4 AC021188.1 AC022098.4 AC022154.1 AC022182.1 AC022509.3 AC022511.1 AC022784.6 AC023137.1 AC023509.3 AC024267.6 AC024909.1 AC025048.1 AC025262.1 AC025766.1
AC026471.4 AC026691.1 AC026785.3 AC034102.3 AC040963.1 AC040977.1 AC048341.2 AC051649.1 AC066612.2 AC068205.1 AC068205.2 AC068473.5 AC068580.1 AC068675.1 AC068790.6 AC068987.2 AC069120.1 AC069148.1 AC069213.1 AC073050.1 AC073263.2 AC074032.1 AC074135.1 AC074194.1 AC076968.1
AC078802.1 AC079305.1 AC079336.1 AC079447.1 AC083880.1 AC084018.2 AC084211.1 AC084864.1 AC087392.5 AC087623.2 AC090206.1 AC090630.1 AC090826.2 AC090844.2 AC091133.3 AC091271.1 AC091729.2 AC092117.1 AC092295.1 AC092468.1 AC092675.1 AC092675.2 AC092807.3 AC092920.1 AC092944.1
AC093512.1 AC093904.1 AC095057.2 AC097532.2 AC097724.1 AC098850.2 AC100778.3 AC100791.3 AC103702.1 AC103724.3 AC103740.2 AC103952.1 AC104123.1 AC104534.1 AC104825.1 AC105020.6 AC105137.2 AC106028.2 AC106739.1 AC107373.2 AC111170.2 AC112907.1 AC114956.3 AC116025.2 AC116036.2
AC124944.1 AC125494.1 AC127002.2 AC132872.1 AC132872.2 AC134682.1 AC135048.3 AC135178.4 AC138466.1 AC139493.2 AC139530.1 AC142472.1 AC145285.3 AC211476.2 AC233992.3 AC239868.3 AC243585.2 ACACA ACAD8 ACADL ACADM ACADSB ACADVL ACAP3 ACBD4
ACBD5 ACCS ACD ACHE ACKR3 ACOT11 ACOT13 ACOT7 ACOX3 ACOXL ACP2 ACP6 ACSL6-AS1 ACSM1 ACSS3 ACTG1 ACTL6A ACTN2 ACTR1A ACTR6 ACTR8 ACVR1 ACVR1B ACVR1C ACVR2B
ACY1 ACYP2 AD000671.3 ADA ADAM10 ADAM15 ADAM17 ADAM22 ADAMTS12 ADAMTS16 ADAMTS18 ADAMTS20 ADAMTS3 ADAMTSL4 ADAT1 ADAT3 ADCK2 ADCY3 ADCY6 ADCYAP1 ADD2 ADGRA1 ADGRA2 ADGRA3 ADGRA3P1
ADGRG1 ADGRL1 ADGRL1-AS1 ADIPOR1 ADM ADNP ADO ADPGK ADRA1D ADRA2A ADRM1 ADSS2 AF067845.5 AF129408.1 AFAP1L1 AFF1 AFF4-DT AFG1L AFG2A AFG3L1P AGAP1 AGAP2 AGAP3 AGFG1 AGK
AGK-DT AGO3 AGO4 AGPS AGPS-DT AGRN AGTR1 AHCTF1 AHCY AHCYL2 AHDC1 AHNAK AHRR AHSA1 AIDA AIFM1 AIMP2 AIP AIRIM AJAP1 AJUBA AK2 AK6 AK7 AK9
AKAP10 AKAP12 AKAP2 AKAP3 AKAP8 AKAP9 AKIP1 AKIRIN1 AKIRIN2 AKR1B1 AKR1E2 AKT1S1 AKT2 AL008635.1 AL020996.1 AL020997.2 AL022313.2 AL023806.1 AL031432.3 AL031665.2 AL034548.1 AL035701.1 AL049651.2 AL050403.2 AL109614.1
AL117335.1 AL117379.1 AL121761.1 AL121944.1 AL121992.2 AL133387.1 AL133520.1 AL136301.1 AL136307.1 AL136361.1 AL136982.7 AL137060.3 AL137802.2 AL137856.1 AL138762.1 AL138831.2 AL138885.2 AL138966.2 AL138995.1 AL139130.1 AL139246.5 AL139254.1 AL139286.2 AL139384.2 AL139412.1
AL139424.1 AL157392.5 AL157888.1 AL157904.1 AL160291.1 AL161668.2 AL162311.3 AL353612.1 AL353708.3 AL353732.1 AL353771.1 AL353801.3 AL353803.4 AL354892.1 AL356488.2 AL357314.1 AL357673.2 AL358790.1 AL359182.1 AL359711.2 AL360012.1 AL360182.2 AL390294.1 AL391262.1 AL392046.1
AL392083.1 AL450992.1 AL451007.2 AL451137.2 AL512288.1 AL512598.1 AL512625.2 AL513122.2 AL590666.3 AL590714.1 AL590787.1 AL591167.1 AL591845.1 AL592146.1 AL592424.1 AL592494.2 AL596094.1 AL645608.8 AL645939.4 AL645941.1 AL663074.1 AL691432.2 AL732292.2 AL732314.6 ALAD
ALCAM ALDH2 ALDH3A1 ALDH3A2 ALDH4A1 ALDH6A1 ALDH7A1 ALDOA ALG10 ALG1L9P ALG2 ALG3 ALG5 ALG6 ALK ALKBH4 ALKBH8 ALOX12 ALOX12P2 ALOX15 ALOX5 ALPK2 AMDHD1 AMER1 AMER3
AMFR AMH AMIGO1 AMMECR1L AMN AMN1 AMN1-AS1 AMOTL1 AMOTL2 AMPD3 AMT ANAPC13 ANAPC15 ANGEL1 ANGEL2 ANGPTL2 ANGPTL6 ANGPTL8 ANK1 ANKAR ANKEF1 ANKLE2 ANKMY2 ANKRD1 ANKRD11
ANKRD13D ANKRD24 ANKRD30B ANKRD33B ANKRD35 ANKRD36 ANKRD36B ANKRD36C ANKRD46 ANKRD50 ANKRD54 ANKRD9 ANKS3 ANO1 ANO4 ANP32B ANP32E ANTKMT ANTXR2 ANXA11 ANXA2 ANXA2R ANXA3 ANXA4 AP000347.2
AP000692.2 AP000777.2 AP000785.1 AP001107.5 AP001160.2 AP001178.1 AP001267.2 AP001363.2 AP001412.1 AP001922.3 AP001922.6 AP003068.1 AP003174.1 AP003306.2 AP003385.3 AP006621.1 AP1S2 AP1S3 AP2A2 AP2B1 AP2M1 AP2S1 AP3B1 AP3B2 AP3M2
AP3S2 AP5B1 AP5S1 APAF1 APBA2 APBA3 APBB3 APCDD1 APCDD1L APCDD1L-DT APEH APEX1 APH1A APH1B API5 APLF APLP2 APOLD1 APOM APPL1 APTX ARAF ARAP1 ARAP2 ARB2A
ARF1 ARF5 ARFGAP1 ARFGAP2 ARFRP1 ARGLU1 ARHGAP12 ARHGAP21 ARHGAP22 ARHGAP23 ARHGAP28 ARHGAP30 ARHGAP32 ARHGAP40 ARHGAP44 ARHGAP45 ARHGAP9 ARHGEF1 ARHGEF10 ARHGEF10L ARHGEF12 ARHGEF16 ARHGEF17-AS1 ARHGEF2 ARHGEF28
ARHGEF37 ARHGEF39 ARHGEF40 ARID1A ARID1B ARID2 ARID3A ARID4B ARID5A ARK2N ARL10 ARL14EP ARL2BP ARL3 ARL5AP3 ARL5B ARL6 ARL6IP1 ARL6IP4 ARL6IP6 ARL9 ARMC5 ARMC7 ARMCX4 ARMH1
ARMH3 ARNT ARPC1A ARPC2 ARPC5L ARPP19 ARRDC3 ARSG ART3 ART5 ARV1 ASB6 ASB7 ASCC3 ASF1A ASF1B ASH1L ASIC3 ASPHD2 ASPNAT ASPSCR1 ASS1 ASTN2 ASXL1 ATAD2
ATAD2B ATAD3A ATAD3B ATE1 ATF3 ATF4 ATF7 ATF7-NPFF ATG10 ATG101 ATG14 ATG4C ATG5 ATG9B ATIC ATL2 ATL3 ATMIN ATP10A ATP11B ATP13A2 ATP1A1 ATP1A1-AS1 ATP1B1 ATP1B2
ATP2A1 ATP2A1-AS1 ATP2B1-AS1 ATP2B2 ATP5F1D ATP5F1E ATP5MF ATP5MF-PTCD1 ATP5MJ ATP5PD ATP5PF ATP5PO ATP6V0A1 ATP6V0B ATP6V0D1 ATP6V0D1-DT ATP6V0D2 ATP7A ATP8B1-AS1 ATP9B ATPAF2 ATPSCKMT ATR ATRN ATXN1
ATXN10 ATXN2 ATXN2L ATXN7L1 ATXN7L2 ATXN7L3 AUP1 AURKAIP1 AURKB AUTS2 AVPI1 AXIN2 AXL AZI2 B2M B3GALNT1 B3GALNT2 B3GALT5 B3GALT5-AS1 B3GALT6 B3GALT9 B3GAT3 B4GALT1 B4GALT2 B4GALT7
B4GAT1-DT BABAM2 BACC1 BACE1 BACE2 BAD BAG3 BAG4 BAG5 BAG6 BANP BASP1 BAX BAZ1A-AS1 BAZ2A BBC3 BBOF1 BBS1 BCAR3 BCAS4 BCAT2 BCCIP BCDIN3D-AS1 BCKDHA BCKDK
BCL11A BCL11B BCL2L1 BCL2L11 BCL2L2 BCL2L2-PABPN1 BCL3 BCL6 BCL6B BCL7B BCL9 BCL9L BCLAF1 BCORL1 BECN1 BEND4 BFSP1 BHLHE40 BHLHE41 BICD1 BICD2 BICDL1 BICRAL BIK BIN1
BIRC5 BLCAP BLOC1S1 BLTP1 BMF BMP2K BMP2K-DT BMP3 BMPR2 BNC1 BNC2 BNIP2 BNIP3 BNIP3P25 BNIP3P26 BOC BOD1 BOD1L1 BOLA1 BOLA3 BOLA3-DT BOLL BORCS7 BORCS8 BRCA1
BRD10 BRD2 BRD3 BRD8 BRF1 BRI3 BRINP1 BRIX1 BRMS1L BROX BRPF1 BRWD1 BSCL2 BSND BTBD3 BTBD6 BTD BTF3L4 BTG2 BTG2-DT BTNL12P BTRC BUB1 BUB1B BUB3
BUD31 BX284668.6 BZW1 BZW2 C10orf88B C11orf58 C11orf68 C11orf71 C11orf86 C11orf98 C12orf42 C12orf43 C12orf76 C14orf93 C15orf61 C16orf86 C17orf113 C18orf32 C19orf38 C19orf44 C19orf48P C19orf53 C1orf159 C1orf167 C1orf174
C1orf21 C1orf21-DT C1orf216 C1orf220 C1orf50 C1orf53 C1QL4 C1QTNF1 C1QTNF12 C21orf58 C21orf91 C22orf46P C2CD2L C2CD5 C2orf15 C2orf76 C3orf18 C3orf38 C3orf70 C4orf36 C4orf46 C6orf141 C7orf25 C8orf44 C8orf76
C8orf88 C9 C9orf43 C9orf78 CA11 CA13 CA2 CA9 CAAP1 CAB39 CABLES2 CACFD1 CACHD1 CACNA1B CACNA2D1 CACNA2D4 CACNB3 CACNG7 CACTIN CACUL1 CACYBP CADM3 CALB2 CALCOCO1 CALCRL
CALHM6 CALM1 CALML3 CALR CALR3 CAMK2N1 CAMKMT CAMLG CAMSAP3 CAMTA2 CAND1 CANT1 CANX CAP1 CAP1P2 CAPG CAPN10 CAPN14 CAPN15 CAPN3 CAPNS1 CAPRIN1 CAPRIN2 CAPS2 CAPZA1
CAPZA2 CARD10 CARD8 CARHSP1 CARHSP1-DT CARS1 CASC11 CASC3 CASD1 CASKIN2 CASP6 CASP9 CAST CASZ1 CATSPERG CAV1 CBLL1 CBX1 CBX3 CBX5 CBX8 CC2D1B CCDC106 CCDC112 CCDC117
CCDC12 CCDC124 CCDC126 CCDC142 CCDC146 CCDC150 CCDC157 CCDC163 CCDC169 CCDC169-SOHLH2 CCDC175 CCDC178 CCDC18 CCDC181 CCDC191 CCDC192 CCDC194 CCDC28A CCDC28A-AS1 CCDC28B CCDC33 CCDC34 CCDC38 CCDC39-AS1 CCDC42
CCDC43 CCDC47 CCDC57 CCDC59 CCDC60 CCDC69 CCDC77 CCDC8 CCDC83 CCDC85A CCDC85C CCDC86 CCDC88A CCDC9 CCDC90B CCDC92 CCDC92B CCDC97 CCM2L CCND1 CCND2 CCND3 CCNE2 CCNG1 CCNG2
CCNK CCNL1 CCNT2 CCNYL1 CCNYL2 CCP110 CCPG1 CCR10 CCS CCT2 CCT3 CCT5 CCT6P1 CCT6P3 CCT7 CCT8 CD151 CD164 CD200 CD24 CD248 CD2BP2 CD300A CD300LG CD40
CD55 CD58 CD6 CD63 CD63-AS1 CD72 CD99 CDC25A CDC25B CDC25C CDC26 CDC37 CDC37L1 CDC37L1-DT CDC40 CDC42 CDC42BPG CDC42EP1 CDC42EP3 CDC42EP4 CDC42SE1 CDC45 CDC6 CDC73 CDCA3
CDCA4 CDCA7 CDCA7L CDCA8 CDCP1 CDH10 CDH13-AS2 CDH2 CDH5 CDHR3 CDIP1 CDK10 CDK14 CDK16 CDK17 CDK19 CDK5 CDK5RAP2 CDK5RAP3 CDK6 CDK8 CDKL3 CDKN1B CDKN1C CDKN2A
CDKN2AIP CDKN2C CDO1 CDON CDX1 CDX4 CDYL CDYL-AS1 CEACAM7 CEBPA CEBPA-DT CECR2 CELF1 CELF3 CELSR1 CELSR2 CELSR3 CENATAC CENPBD1P CENPE CENPL CENPN CENPO CENPS CENPS-CORT
CENPT CENPU CENPV CEP128 CEP131 CEP162 CEP170 CEP19 CEP250 CEP290 CEP43 CEP57L1 CEP63 CEP76 CEP95 CEPT1 CERKL CERS5 CERS6 CERT1 CES1 CETN3 CETN3-AS1 CFAP144 CFAP20
CFAP206 CFAP221 CFAP276 CFAP46 CFAP58 CFAP58-DT CFAP77 CFAP92 CFAP95 CFAP95-DT CFAP96 CFAP99 CFD CFDP1 CFL1 CFL2 CGGBP1 CGRRF1 CHAC1 CHAC2 CHAMP1 CHCHD10 CHCHD3 CHCHD4 CHCHD5
CHCHD7 CHD1 CHD2 CHD7 CHEK1 CHEK2 CHERP CHFR CHGB CHI3L2 CHIT1 CHKA CHLSN CHMP2A CHMP4B CHMP6 CHMP7 CHRAC1 CHRD CHRNA7 CHRNB1 CHRNB4 CHRNG CHROMR CHST11
CHST12 CHTF8 CIAO1 CIAO2A CIAO3 CIAPIN1 CIBAR1 CIBAR1-DT CIC CILK1 CIMIP5 CIMIP6 CIP2A CIPC CIRBP CISH CIT CITED1 CITED2 CKAP5 CLASP1 CLCN2 CLCN4 CLCN7 CLCNKB
CLDN10-AS1 CLDN11 CLDN12 CLDN19 CLDN6 CLDN7 CLDND1 CLEC16A CLEC9A CLHC1 CLIC1 CLIC4 CLIP1 CLIP4 CLK2 CLK4 CLN3 CLN6 CLOCK CLP1 CLPB CLPP CLPTM1 CLPX CLSTN1
CLSTN2 CLTA CLTC CLUH CLXN CLYBL-AS2 CMC2 CMC4 CMTM2 CMTM5 CNBD2 CNBP CNGA4 CNIH1 CNIH2 CNIH3 CNIH3-AS2 CNIH4 CNKSR3 CNN2 CNN3 CNOT1 CNOT2 CNOT4 CNOT7
CNOT8 CNPY2 CNTD1 CNTN4 CNTNAP1 CNTNAP2 CNTRL COA3 COA7 COA8 COASY COBL COG2 COIL COL16A1 COL24A1 COL26A1 COL2A1 COL4A3 COL4A6 COL7A1 COL8A2 COL9A1 COL9A2 COL9A3
COLGALT1 COMMD10 COMMD2 COMMD4 COMMD9 COMT COMTD1 COP1 COPE COPS2 COPS5 COPS7B COPS8 COPS8-DT COPS9 COQ10A COQ2 COQ6 COQ8A COQ9 CORO1B CORO1C CORO7 COX11 COX19
COX20 COX4I1 COX5A COX6A1P7 COX6B2 COX7C CP CPAMD8 CPAP CPEB2 CPEB2-DT CPLX1 CPLX2 CPOX CPSF1 CPSF2 CPSF3 CPSF4L CPSF6 CPTP CRABP2 CRACDL CRACR2B CRADD CRBN
CRCP CREB1 CREB3 CREB3L4 CREBBP CREBL2 CREBRF CRELD1 CREM CRHBP CRIP1 CRIP2 CRIPTO CRK CRKL CRLF1 CRLS1 CRMP1 CROCC CROCCP2 CROCCP3 CRTC2 CRX CRY1 CRYZL2P
CRYZL2P-SEC16B CSAD CSF3R CSKMT CSMD1 CSNK1A1 CSNK1G1 CSNK1G2 CSNK2B CSPP1 CSRNP2 CSRP2 CT62 CT66 CT75 CTBP2 CTBS CTCF CTCFL CTDNEP1 CTDP1 CTDSPL2 CTF1 CTH CTNNB1
CTNNBIP1 CTNND2 CTNS CTPS1 CTSD CTSV CTTN CTU1 CUEDC1 CUEDC2 CUL4A CUL9 CWC27 CWH43 CX3CL1 CXADR CXCL12 CXXC4 CXXC5 CYB561A3 CYB561D1 CYB561D2 CYB5A CYB5D1 CYB5D2
CYBC1 CYC1 CYGB CYP20A1 CYP26B1 CYP27B1 CYP51A1 CYP51A1-AS1 CYREN CYS1 CYSRT1 CYTH1 CYYR1 CYYR1-AS1 DAAM1 DAB1 DAB2 DAB2IP DACT3-AS1 DAGLB DAP3 DAPK1 DARS2 DAXX DAZAP1
DBF4 DBI DBIL5P DBN1 DBNDD2 DBP DCAF1 DCAF16 DCAF17 DCAF5 DCAKD DCBLD1 DCP1A DCTN1 DCTN3 DCTN4 DCTN5 DCUN1D1 DCUN1D2 DCUN1D4 DCXR DCXR-DT DDAH2 DDB1 DDB2
DDHD1 DDHD1-DT DDI2 DDIT4 DDN DDR1 DDX1 DDX10 DDX17 DDX23 DDX28 DDX31 DDX39B DDX39B-AS1 DDX41 DDX42 DDX46 DDX47 DDX49 DDX5 DDX50 DDX54 DDX59 DEDD DEK
DENND1A DENND1B DENND2A DENND2B DENND2D DENND4A DENND4B DENND4C DEPP1 DEPTOR DERA DERL2 DESI2 DET1 DFFA DGAT1 DGAT2 DGAT2-DT DGCR2 DGCR6L DGCR8 DGKG DGKI DGKZ DGUOK
DGUOK-AS1 DHCR24 DHCR7 DHCR7-DT DHDDS DHFR DHRS12 DHRS13 DHRS3 DHRS4-AS1 DHTKD1 DHX30 DHX32 DHX57 DHX8 DHX9 DIAPH2 DIDO1 DIMT1 DIP2A DIP2C DIPK1B DISP2 DKK1 DKKL1
DLAT DLEU2 DLG4 DLGAP2 DLGAP4 DLGAP4-AS1 DLL1 DLL4 DLX1 DLX4 DMAC2 DMAP1 DMC1 DMRT1 DMTN DMXL2 DNAAF10 DNAAF19 DNAAF3 DNAAF8 DNAH14 DNAH2 DNAJA1 DNAJA3 DNAJB11
DNAJB12 DNAJB2 DNAJB5 DNAJB5-DT DNAJB6 DNAJC10 DNAJC11 DNAJC13 DNAJC16 DNAJC17 DNAJC18 DNAJC19 DNAJC28 DNAJC4 DNAJC6 DNAJC7 DNAL1 DNM1L DNM2 DNMBP DNMT1 DNMT3A DNMT3B DOCK4 DOCK6
DOCK7 DOCK7-DT DOHH DOK3 DOK5 DOK7 DOP1A DOT1L DPAGT1 DPF1 DPH1 DPH2 DPH5 DPH5-DT DPH7 DPM3 DPP10 DPP10-AS1 DPP3 DPP8 DPY19L2P3 DPY19L4 DPYSL2 DPYSL3 DPYSL5
DR1 DRAM1 DRAM2 DRAP1 DRC8 DRC9 DRG1 DSG2 DSP DSP-AS1 DST DSTN DSTNP2 DSTYK DTD1 DTWD1 DTWD2 DTX1 DUS2 DUS3L DUSP1 DUSP10 DUSP12 DUSP16 DUSP22
DUSP28 DUSP6 DUX4L37 DVL1 DVL2 DYNC1H1 DYNC1I2 DYNC2LI1 DYNLL1 DYNLL2 DYNLL2-DT DYNLT1 DYNLT2 DYNLT2B DYNLT4 DYRK4 DZANK1 DZIP3 E2F3 E2F4 E2F6 E2F7 E4F1 EBAG9 EBF1
EBF3 EBF4 ECE2 ECH1 ECHDC2 ECHS1 ECI2 ECI2-DT EDC4 EDEM3 EDF1 EDN1 EEA1 EED EEF1A1 EEF1AKMT2 EEF1AKMT3 EEF1D EEF2 EEIG2 EEPD1 EFCAB12 EFCAB7 EFEMP2 EFHB
EFHC1 EFHD1 EFHD2 EFL1 EFNA1 EFNB1 EFNB2 EFNB3 EFTUD2 EGFLAM EGLN1 EHD1 EHD3 EHMT1 EHMT2 EI24 EIF1 EIF1B EIF2AK3-DT EIF2AK4 EIF2B4 EIF2B5 EIF2D EIF2S2 EIF3B
EIF3D EIF3G EIF3I EIF3J EIF3J-DT EIF4A1 EIF4B EIF4E1B EIF4E3 EIF4G1 EIF4G2 EIF5 EIF5A2 EIF5B ELAPOR1 ELAVL2 ELF1 ELF2 ELK3 ELL2 ELMO2 ELMOD2 ELMOD3 ELOB ELOC
ELP1 ELP2 ELP3 ELP5 ELP6 EMBP1 EMC1 EMC1-AS1 EMC8 EMD EML2 EML6 EMP3 EMSY EMSY-DT EMX2 EMX2OS ENAH ENKD1 ENKUR ENO1 ENO1-AS1 ENOX2 ENPP3 ENPP4
ENSG00000064489 ENSG00000111671 ENSG00000111850 ENSG00000115239 ENSG00000119812 ENSG00000120709 ENSG00000124593 ENSG00000133961 ENSG00000139323 ENSG00000140650 ENSG00000141858 ENSG00000141979 ENSG00000144455 ENSG00000144785 ENSG00000145075 ENSG00000151611 ENSG00000158169 ENSG00000158747 ENSG00000159216 ENSG00000163156 ENSG00000163602 ENSG00000167774 ENSG00000168852 ENSG00000169093 ENSG00000170919
ENSG00000175170 ENSG00000177337 ENSG00000177418 ENSG00000178882 ENSG00000180071 ENSG00000182057 ENSG00000182621 ENSG00000183308 ENSG00000186184 ENSG00000186301 ENSG00000186448 ENSG00000188223 ENSG00000196295 ENSG00000196605 ENSG00000196951 ENSG00000197099 ENSG00000198948 ENSG00000200084 ENSG00000203435 ENSG00000203761 ENSG00000203804 ENSG00000204055 ENSG00000204860 ENSG00000205488 ENSG00000205534
ENSG00000206120 ENSG00000206828 ENSG00000213160 ENSG00000213620 ENSG00000214330 ENSG00000214369 ENSG00000214439 ENSG00000214646 ENSG00000215154 ENSG00000215440 ENSG00000215447 ENSG00000217041 ENSG00000217801 ENSG00000218175 ENSG00000223455 ENSG00000223473 ENSG00000223495 ENSG00000223734 ENSG00000223745 ENSG00000224032 ENSG00000224167 ENSG00000224311 ENSG00000224441 ENSG00000224505 ENSG00000224647
ENSG00000224713 ENSG00000224885 ENSG00000224888 ENSG00000225011 ENSG00000225028 ENSG00000225099 ENSG00000225138 ENSG00000225216 ENSG00000225240 ENSG00000225264 ENSG00000225386 ENSG00000225407 ENSG00000225727 ENSG00000225850 ENSG00000225975 ENSG00000225981 ENSG00000226200 ENSG00000226239 ENSG00000226419 ENSG00000226435 ENSG00000226668 ENSG00000226747 ENSG00000226753 ENSG00000226756 ENSG00000226864
ENSG00000226912 ENSG00000227036 ENSG00000227361 ENSG00000227540 ENSG00000227589 ENSG00000227634 ENSG00000228043 ENSG00000228045 ENSG00000228175 ENSG00000228261 ENSG00000228265 ENSG00000228274 ENSG00000228323 ENSG00000228327 ENSG00000228350 ENSG00000228393 ENSG00000228404 ENSG00000228477 ENSG00000228624 ENSG00000228695 ENSG00000229167 ENSG00000229237 ENSG00000229539 ENSG00000229582 ENSG00000229931
ENSG00000229947 ENSG00000230138 ENSG00000230337 ENSG00000230555 ENSG00000230571 ENSG00000230658 ENSG00000230690 ENSG00000230695 ENSG00000230955 ENSG00000231160 ENSG00000231170 ENSG00000231294 ENSG00000231441 ENSG00000231566 ENSG00000231764 ENSG00000231793 ENSG00000231827 ENSG00000231856 ENSG00000232022 ENSG00000232265 ENSG00000232332 ENSG00000232369 ENSG00000232504 ENSG00000232912 ENSG00000233008
ENSG00000233203 ENSG00000233246 ENSG00000233383 ENSG00000233396 ENSG00000233529 ENSG00000233613 ENSG00000233705 ENSG00000234336 ENSG00000234350 ENSG00000234685 ENSG00000234690 ENSG00000235042 ENSG00000235072 ENSG00000235182 ENSG00000235501 ENSG00000235790 ENSG00000235944 ENSG00000236153 ENSG00000236200 ENSG00000236229 ENSG00000236269 ENSG00000236519 ENSG00000236555 ENSG00000236643 ENSG00000236751
ENSG00000237054 ENSG00000237126 ENSG00000237279 ENSG00000237620 ENSG00000237786 ENSG00000237854 ENSG00000237892 ENSG00000237945 ENSG00000237978 ENSG00000237980 ENSG00000238123 ENSG00000238251 ENSG00000238262 ENSG00000238287 ENSG00000238837 ENSG00000239523 ENSG00000239569 ENSG00000239911 ENSG00000239969 ENSG00000239985 ENSG00000240006 ENSG00000240063 ENSG00000240535 ENSG00000240875 ENSG00000242073
ENSG00000242242 ENSG00000243498 ENSG00000244036 ENSG00000244361 ENSG00000244513 ENSG00000245526 ENSG00000245552 ENSG00000245750 ENSG00000245958 ENSG00000247373 ENSG00000247699 ENSG00000248121 ENSG00000248351 ENSG00000248503 ENSG00000248925 ENSG00000249738 ENSG00000249898 ENSG00000250061 ENSG00000250258 ENSG00000250299 ENSG00000250309 ENSG00000250339 ENSG00000250519 ENSG00000250529 ENSG00000250644
ENSG00000251161 ENSG00000251461 ENSG00000253549 ENSG00000253553 ENSG00000253603 ENSG00000253917 ENSG00000253991 ENSG00000254275 ENSG00000254297 ENSG00000254333 ENSG00000254483 ENSG00000254635 ENSG00000254670 ENSG00000254732 ENSG00000254854 ENSG00000254906 ENSG00000254988 ENSG00000255073 ENSG00000255104 ENSG00000255121 ENSG00000255234 ENSG00000255236 ENSG00000255318 ENSG00000255326 ENSG00000255377
ENSG00000255432 ENSG00000255439 ENSG00000255508 ENSG00000255517 ENSG00000255568 ENSG00000255663 ENSG00000255835 ENSG00000255872 ENSG00000255966 ENSG00000256098 ENSG00000256155 ENSG00000256500 ENSG00000256566 ENSG00000256632 ENSG00000256717 ENSG00000256803 ENSG00000256825 ENSG00000256861 ENSG00000256925 ENSG00000256969 ENSG00000257129 ENSG00000257135 ENSG00000257327 ENSG00000257489 ENSG00000257512
ENSG00000257582 ENSG00000257847 ENSG00000257935 ENSG00000258018 ENSG00000258048 ENSG00000258101 ENSG00000258186 ENSG00000258256 ENSG00000258285 ENSG00000258311 ENSG00000258384 ENSG00000258539 ENSG00000258569 ENSG00000258633 ENSG00000258636 ENSG00000258658 ENSG00000258704 ENSG00000258754 ENSG00000258924 ENSG00000258935 ENSG00000258957 ENSG00000259054 ENSG00000259066 ENSG00000259164 ENSG00000259285
ENSG00000259337 ENSG00000259347 ENSG00000259389 ENSG00000259467 ENSG00000259522 ENSG00000259595 ENSG00000259687 ENSG00000259750 ENSG00000259753 ENSG00000260000 ENSG00000260057 ENSG00000260213 ENSG00000260219 ENSG00000260275 ENSG00000260285 ENSG00000260342 ENSG00000260352 ENSG00000260430 ENSG00000260498 ENSG00000260565 ENSG00000260572 ENSG00000260669 ENSG00000260729 ENSG00000260742 ENSG00000260927
ENSG00000261071 ENSG00000261220 ENSG00000261459 ENSG00000261485 ENSG00000261514 ENSG00000261595 ENSG00000261832 ENSG00000262001 ENSG00000262304 ENSG00000262660 ENSG00000263020 ENSG00000263146 ENSG00000263312 ENSG00000263884 ENSG00000264070 ENSG00000264148 ENSG00000264187 ENSG00000264538 ENSG00000264589 ENSG00000264860 ENSG00000265179 ENSG00000265257 ENSG00000265342 ENSG00000266036 ENSG00000266282
ENSG00000266441 ENSG00000266473 ENSG00000266865 ENSG00000266904 ENSG00000266929 ENSG00000266933 ENSG00000267001 ENSG00000267002 ENSG00000267022 ENSG00000267120 ENSG00000267144 ENSG00000267173 ENSG00000267188 ENSG00000267261 ENSG00000267278 ENSG00000267280 ENSG00000267321 ENSG00000267340 ENSG00000267422 ENSG00000267506 ENSG00000267561 ENSG00000267676 ENSG00000267737 ENSG00000268107 ENSG00000268133
ENSG00000268620 ENSG00000269026 ENSG00000269388 ENSG00000269476 ENSG00000269533 ENSG00000269590 ENSG00000269755 ENSG00000269921 ENSG00000270024 ENSG00000270177 ENSG00000270316 ENSG00000270433 ENSG00000270504 ENSG00000270775 ENSG00000270872 ENSG00000271040 ENSG00000271099 ENSG00000271380 ENSG00000271538 ENSG00000271741 ENSG00000271855 ENSG00000271888 ENSG00000271949 ENSG00000272086 ENSG00000272162
ENSG00000272192 ENSG00000272195 ENSG00000272205 ENSG00000272250 ENSG00000272269 ENSG00000272274 ENSG00000272410 ENSG00000272459 ENSG00000272523 ENSG00000272562 ENSG00000272677 ENSG00000272741 ENSG00000272772 ENSG00000272869 ENSG00000272888 ENSG00000272916 ENSG00000272931 ENSG00000272969 ENSG00000272980 ENSG00000273015 ENSG00000273129 ENSG00000273154 ENSG00000273299 ENSG00000273345 ENSG00000273432
ENSG00000273472 ENSG00000273537 ENSG00000273674 ENSG00000273734 ENSG00000274167 ENSG00000274430 ENSG00000274547 ENSG00000274605 ENSG00000274760 ENSG00000274836 ENSG00000275198 ENSG00000275437 ENSG00000275645 ENSG00000275646 ENSG00000276784 ENSG00000277108 ENSG00000277142 ENSG00000277444 ENSG00000277527 ENSG00000277602 ENSG00000277782 ENSG00000277830 ENSG00000278773 ENSG00000278922 ENSG00000278934
ENSG00000278952 ENSG00000278966 ENSG00000279140 ENSG00000279220 ENSG00000279227 ENSG00000279286 ENSG00000279306 ENSG00000279329 ENSG00000279422 ENSG00000279430 ENSG00000279474 ENSG00000279539 ENSG00000279602 ENSG00000279610 ENSG00000279660 ENSG00000279691 ENSG00000279742 ENSG00000279781 ENSG00000279799 ENSG00000279806 ENSG00000279861 ENSG00000279879 ENSG00000279886 ENSG00000279956 ENSG00000279988
ENSG00000280040 ENSG00000280122 ENSG00000280127 ENSG00000280129 ENSG00000280132 ENSG00000280138 ENSG00000280168 ENSG00000280194 ENSG00000280211 ENSG00000280331 ENSG00000280916 ENSG00000280987 ENSG00000281010 ENSG00000281311 ENSG00000282199 ENSG00000282413 ENSG00000282682 ENSG00000282836 ENSG00000283151 ENSG00000283189 ENSG00000283321 ENSG00000283563 ENSG00000283580 ENSG00000283635 ENTPD3-AS1
ENTPD5 ENTREP2 ENTREP3 ENY2 EOLA1 EOLA1-DT EP300 EP400 EPB41L2 EPCAM EPDR1 EPHA10 EPHA5 EPHA5-AS1 EPHA8 EPHB4 EPM2A EPRS1 EPS15 EPS8 ERAL1 ERBB3 ERC1 ERC2 ERCC1
ERCC5 ERCC8 ERF ERI1 ERLIN2 ERMAP ERMARD ERP44 ERVK3-1 ESCO1 ESCO2 ESPL1 ESRRA ESRRB ESYT1 ESYT2 ETF1 ETFDH ETNK1 ETNK1-DT ETV2 ETV4 ETV5 EVC EVC2
EVI5 EWSR1 EXD2 EXO5 EXOSC1 EXOSC3 EXOSC5 EXOSC8 EXT1 EXTL3 EXTL3-AS1 EYA1 EZH2 EZR F2R FA2H FAABTP FAAH FAAP100 FAAP20 FABP3 FABP5 FADD FADS1 FADS2
FADS6 FAF1 FAH FAHD1 FAM111B FAM117A FAM117B FAM120B FAM120C FAM131A FAM131B-AS2 FAM131C FAM133B FAM13A FAM13C FAM151B FAM151B-DT FAM156A FAM161A FAM161B FAM162A FAM168A FAM171B FAM174B FAM174C
FAM181A FAM181A-AS1 FAM185A FAM187A FAM193A FAM193B FAM204A FAM217B FAM219B FAM21EP FAM220A FAM222A FAM222B FAM227B FAM228B FAM229B FAM234A FAM237A FAM24B FAM3A FAM43B FAM47E FAM47E-STBD1 FAM53B FAM78B
FAM86EP FANCA FANCB FANCI FANK1 FARP1 FASN FASTK FASTKD1 FASTKD4 FASTKD5 FAT1 FBF1 FBLIM1 FBLN1 FBN1 FBN1-DT FBN2 FBN3 FBRS FBXL19 FBXL19-AS1 FBXL8 FBXL9P FBXO15
FBXO2 FBXO24 FBXO31 FBXO33 FBXO41 FBXO42 FBXO44 FBXO46 FBXO48 FBXO7 FBXO9 FBXW11 FBXW2 FBXW7 FCN3 FCSK FDPS FDX1 FDXR FEM1A FEN1 FERRY3 FES FFAR4 FGD1
FGD4 FGD6 FGF11 FGF12 FGF20 FGF9 FGFR2 FGFR3 FGGY FGR FH FHIT FHOD3 FIBP FIG4 FIGN FILIP1L FIS1 FIZ1 FJX1 FKBP14 FKBP15 FKBP2 FKBP4 FKBP9
FKRP FKTN FKTN-AS1 FLAD1 FLCN FLI1 FLJ33534 FLNA FLRT2 FLRT2-AS1 FLVCR1 FLVCR1-DT FLYWCH1 FLYWCH2 FMN1 FMNL3 FN1 FNBP1 FNBP1L FNDC3A FNDC5 FNTB FOLR1 FOS FOSL2
FOXA1 FOXA3 FOXD3 FOXD3-AS1 FOXJ2 FOXJ3 FOXK2 FOXN4 FOXO3 FOXO4 FOXP2 FOXP4 FOXP4-AS1 FOXRED2 FRAS1 FRAT1 FRAT2 FREM2 FRG1CP FRMD3 FRMD4B FRMD8 FRRS1 FRS2 FRS3
FSCN1 FSIP2 FTO FTSJ1 FUS FUZ FXR1 FXR2 FXYD3 FXYD5 FYCO1 FYN FZD1 FZD10 FZD10-AS1 FZD2 FZD5 FZD7 G2E3 G6PD GAB1 GAB2 GABARAPL1 GABPA GABRA5
GABRB2 GABRD GAD1 GADD45A GADD45G GALE GALK2 GALM GALNT14 GALNT18 GALNT6 GANAB GANC GAPDH GAPVD1 GARNL3 GARRE1 GARS1 GART GAS1 GAS2L1 GAS2L3 GAS5 GATA2 GATAD2A
GATAD2B GATB GATD1-DT GBA1 GBA1LP GBP6 GBX1 GCA GCAWKR GCFC2 GCH1 GCLM GCN1 GDAP1 GDF15 GDF5 GDF7 GDI1 GDI2 GDPGP1 GEMIN6 GET1 GFER GFM2 GFOD1
GFRA1 GFUS GGA2 GGACT GGCX GGPS1 GHET1 GID4 GID8 GIMAP5 GINM1 GINS3 GINS4 GIPC1 GJB6 GJC1 GLCE GLDN GLI1 GLI3 GLIPR1L1 GLIS1 GLIS3 GLRA1 GLRX2
GLT8D2 GLUL GMEB1 GMEB2 GMFB GMPR GMPR2 GMPS GNA11 GNAS GNB4 GNG3 GNG4 GNPTG GNS GOLGA1 GOLGA3 GOLGA8B GOLIM4 GORASP2 GOT1 GOT1L1 GP5 GPA33 GPAM
GPANK1 GPAT4 GPATCH8 GPBP1L1 GPC1 GPC4 GPC6 GPC6-AS1 GPD1L GPHN GPKOW GPN2 GPR108 GPR137 GPR146 GPR157 GPR173 GPR39 GPR4 GPR50 GPR55 GPR83 GPRC5A GPRC5B GPS1
GPSM3 GPT2 GPX4 GRAMD2B GRB2 GREB1L GREB1L-DT GREM1 GRHL3 GRIK3 GRIN2A GRIN2B GRIP1 GRIP2 GRK4 GRPEL1 GRWD1 GSE1 GSK3A GSK3B GSK3B-DT GSPT1 GSR GSTA4 GSTCD
GSTK1 GSTO1 GSTP1 GSTZ1 GTF2A1 GTF2A1-AS1 GTF2B GTF2E1 GTF2H4 GTF2H5 GTF2I GTF2IP12 GTF2IRD2B GTF3C4 GTPBP2 GTPBP3 GUCD1 GUCY1A1 GUSBP11 GVQW3 GYG2 H1-10 H1-9P H2BC26 H2BC4
H2BC6 H3-3A H3-3B H3P41 H3P43 H3P9 HACD1 HACD2 HACD3 HACE1 HACL1 HADHA HADHB HAGH HAGLR HAND1 HAND2-AS1 HAP1 HAPSTR1 HASPIN HAUS3 HAUS8 HBEGF HBP1 HCFC1R1
HCFC2 HCG25 HCK HCN3 HCP5 HCRTR1 HDAC1 HDAC10 HDAC11 HDAC2 HDAC4 HDAC4-AS1 HDAC5 HDAC7 HDAC9 HDGF HDHD5 HDHD5-AS1 HDLBP HECTD1 HECTD3 HECW1 HEIH HELZ HENMT1
HERC4 HERPUD2 HERPUD2-AS1 HES2 HES6 HES7 HEXA HEXA-AS1 HEXIM1 HEXIM2 HEXIM2-AS2 HEYL HGH1 HGSNAT HHAT HHIP HIF3A HIGD2A HIKESHI HIP1 HIPK1 HIPK1-AS1 HIPK2 HIPK3 HIRA
HIRIP3 HIVEP1 HIVEP3 HK2 HLCS HLTF-AS1 HLX HLX-AS1 HM13 HM13-AS1 HMBOX1 HMBS HMCN1 HMG20A HMG20B HMGA2 HMGB2 HMGCL HMGN4 HMGXB3 HMOX2 HNF1A-AS1 HNRNPA2B1 HNRNPD HNRNPF
HNRNPH3 HNRNPLL HNRNPR HNRNPUL2 HNRNPUL2-BSCL2 HOMER1 HOOK1 HOOK2 HOTAIRM1 HOXA1 HOXA5 HOXB-AS1 HOXB2 HOXD8 HPCA HPCAL1 HPF1 HPS4 HR HRH2 HS3ST1 HS3ST3A1 HSBP1 HSBP1L1 HSCB
HSD11B1L HSD17B14 HSD17B6 HSD17B8 HSP90AA1 HSP90B1 HSPA13 HSPA1A HSPA1L HSPA6 HSPA8 HSPA9 HSPB1 HSPB6 HSPH1 HTR1B HTR1E HTRA2 HYAL2 HYLS1 IARS2 IBA57 IBA57-DT ICA1L ICAM4-AS1
ICAM5 ICE1 ID1 ID2 IDH1 IDH1-AS1 IER2 IER5L IFI30 IFNAR1 IFRD1 IFRD2 IFT20 IFT22 IFT38 IFT52 IFT56 IFT70A IFT70B IFT74 IFT88 IFTAP IGF1 IGF2BP1 IGF2BP2
IGF2BP3 IGF2R IGHMBP2 IGKC IGSF11 IGSF9 IK IKBIP IKZF4 IKZF5 IL11RA IL12B IL16 IL17RA IL23A IL34 ILK IMMT IMPA2 IMPACT IMPDH1 IMPG1 INAVA INCA1 ING2

Factor: PRDM14 (PR/SET domain 14)
